receptor-mediated endocytosis involved in cholesterol transport
Gallus gallus, Gene Ontology annotations

A receptor-mediated endocytosis process involved in intracellular cholesterol transport.

Identifier: GO:0090118
Parent terms: is a receptor-mediated endocytosis; is a intracellular transport; part of intracellular cholesterol transport
Aspect: biological process
Evidence codes: IEA electronic annotation

Genes annotated directly (1):
- LDLRAP1 (low density lipoprotein receptor adaptor protein 1): involved in, IEA
